NONHSAG035205
Homo sapiens, miEAA, NPInter mature

microRNAs (36):
hsa-miR-1197, hsa-miR-125a-3p, hsa-miR-129-5p, hsa-miR-135b-5p, hsa-miR-144-3p, hsa-miR-181b-3p, hsa-miR-205-5p, hsa-miR-221-3p, hsa-miR-296-3p, hsa-miR-299-3p, hsa-miR-300, hsa-miR-302a-3p, hsa-miR-302e, hsa-miR-3167, hsa-miR-320b, hsa-miR-320c, hsa-miR-320d, hsa-miR-33a-3p, hsa-miR-33b-3p, hsa-miR-340-5p, hsa-miR-34a-3p, hsa-miR-34c-5p, hsa-miR-372-3p, hsa-miR-374c-5p, hsa-miR-381-3p,
hsa-miR-4262, hsa-miR-4429, hsa-miR-449a, hsa-miR-449b-3p, hsa-miR-489-3p, hsa-miR-494-3p, hsa-miR-5590-3p, hsa-miR-655-3p, hsa-miR-665, hsa-miR-876-5p, hsa-miR-9-5p
